# BARX2 (BARX homeobox 2)

Organism: Homo sapiens
Source: ChEA3 tissue library, skin
Content: genes co-expressed with the factor in samples of this tissue

Co-expressed genes (300):
EGR3 ABLIM1 LRATD1 GRHL2 ENDOU SLC15A1 NECTIN4 GSDMA ITM2B EMP2 IQANK1 AQP3 ZBTB7C SH3RF2 PRRG4 KLF5 PDCD4 PERP DAPL1 BPIFC ATP6V1C2 BMP7 MUC15 GATA3 KLK1
NEBL ANO1 PROM2 TTC22 NFIB SOX7 MAFB HLF NMNAT3 MPP7 SACK1C ELOVL4 NCCRP1 GRIP1 MFSD6 BCL11B LGALSL SERPINB13 TP53AIP1 IL20RA FGFR2 ALDH2 TPRG1 TET3 NIPAL1
PLA2G4D PPP1R13B DEFB1 AADACL2 MAL2 SLC28A3 BCL11A AC025335.1 VPS36 CD9 PLEKHA1 PIK3C2B DLX5 NMU ANKRD22 MAST4 OTUD7A NPNT UNC93A CLIP1 KLF8 DAAM1 C1orf210 L3MBTL4 ZNF273
RMND5A KCTD1 ETV3 RP11-452N17.1 LRRC1 EFNA5 DOCK9 HAL BCL6 MAF TUFT1 ADTRP GLTP RNF149 H3-3A CLDN8 HOMER2 GATM PPM1L CLINT1 SLC39A2 PPP1R14C OTUD1 KMT2E PARD6G
TIAM1 DLG2 ID4 RAB3D CTNNBIP1 TTC39B ELOVL7 ARHGEF26 SDR42E1 AFTPH ARHGEF35 CSTA DSG1 HIPK1 CCDC6 GRHL1 FAM135A GAN CYP26B1 PDZD2 P2RY1 WFDC5 PALMD ABI1 DSC3
GCH1 CLPX MANSC1 PPP4R3A KLF3 TFAP2C FBXW7 GTF2IP1 CD1A GPBP1L1 MYO6 PCMTD1 IL22RA1 HOPX CXCL14 SLC44A5 CA13 PER2 MRTFB NPY1R CPEB3 SIAH1 ZNF750 RORA PLEKHF2
CLCN3 KRT77 CHP2 CLCA4 ALDH3B2 CYP4X1 TMPRSS11GP CH507-9B2.9 CLEC2A SH3YL1 CERS3 RAB11A MPZL3 PHYHIPL XG TINCR LRIT2 SDR16C5 C5orf46 KRT1 NFIA BTC OTX1 NAB1 KIF21A
IRF2BP2 AFF1 FOXQ1 ANGPTL5 RAB1A RP11-569G9.7 KPLCE ARAP2 PTGER3 TNFRSF19 CYP4F3 FOSL2 SCEL RAB6A RAB14 CTD-2287O16.1 ACER1 RAB40B ATP1B1 PLB1 EGR2 GSTA4 ELMOD1 GNAI1 MRFAP1L1
MAP4K5 SORD AXIN2 ALDH5A1 SH3BP2 MAP3K1 APCDD1 CCDC152 HYCC2 NDFIP2 PANK1 HOOK1 TRA2A BNIPL WIF1 RETREG1 ZBTB43 YTHDC1 N4BP2L1 SLC22A3 GIPC2 IL22RA2 REEP1 CAPNS2 GPR157
CDC50B CCL14 RP11-35D5.4 SERTAD4 ZNF117 RAB10 AUTS2 MBNL2 CPEB2 RERGL ZNF711 PRXL2A CD1E SH3BGRL2 H3-3B USP6 MCUR1 MYLK4 ZNF706 YPEL2 CNTNAP3B XK BTBD16 JMY BLMH
FAM13C PER3 IL1R2 SH3D19 HECA TGM5 ARGLU1 LRRC8B P2RY14 LCE5A LY6G6C CLEC5A PCDHB4 ARL5A EXPH5 ITM2A SULT1E1 SPAG16 UBE2E2 RIOX2 SLC22A5 MKRN1 GLCCI1 C11orf71 VANGL2
CCDC120 FZD10 PRDM1 MBTD1 SHTN1 SLC16A10 OCLN CAPZA3 UBE4B ISOC1 ZC2HC1A NIPAL2 LSM14A CMIP NAP1L2 SLC19A2 MYB EGLN3 PCYT1A TSPAN13 XCR1 WNT16 GGTA1P MEAF6 PCF11
